Organism: Mus musculus
Source: Mouse Genome Informatics, Mammalian Phenotype annotations of single-gene genotypes

Genes whose perturbation gives this phenotype (60):
- Ptpn11 (protein tyrosine phosphatase, non-receptor type 11): Ptpn11<tm7Bgn>/Ptpn11<tm7Bgn> PMID:19251646; Ptpn11<tm7Bgn>/Ptpn11<+> PMID:19251646; Ptpn11<tm1Bgn>/Ptpn11<+> PMID:19251646
- Arid4a (AT-rich interaction domain 4A): Arid4a<tm1Alb>/Arid4a<tm1Alb> PMID:18728284
- Mxd1 (MAX dimerization protein 1): Mxd1<tm1Rne>/Mxd1<tm1Rne> PMID:9451002
- Ldha (lactate dehydrogenase A): Ldha<a-m1Neu>/Ldha<a-m1Neu> PMID:3595765
- Nckap1l (NCK associated protein 1 like): Nckap1l<m1Iri>/Nckap1l<m1Iri> PMID:19015308
- Trib1 (tribbles pseudokinase 1): Trib1<tm1Aki>/Trib1<tm1Aki> PMID:23515163
- Kitl (kit ligand): Kitl<tm2.1Pbes>/Kitl<tm2.1Pbes> PMID:19874813
- Cebpa (CCAAT/enhancer binding protein alpha): Cebpa<tm8.1Nerl>/Cebpa<tm8.1Nerl> PMID:18394553; Cebpa<tm8.1Nerl>/Cebpa<+> PMID:18394553
- Plcd1 (phospholipase C, delta 1): Plcd1<tm1Tta>/Plcd1<tm1Tta> PMID:22805570
- Asxl1 (ASXL transcriptional regulator 1): Asxl1<tm1Bc>/Asxl1<tm1Bc> PMID:19861679; Asxl1<tm1.1Mjxu>/Asxl1<tm1.1Mjxu> PMID:24255920; Asxl1<tm1.1Mjxu>/Asxl1<+> PMID:24255920
- Tnfrsf11a (tumor necrosis factor receptor superfamily, member 11a, NFKB activator): Tnfrsf11a<tm1Imx>/Tnfrsf11a<tm1Imx> PMID:10500098
- Fgf2 (fibroblast growth factor 2): Fgf2<tm1Doe>/Fgf2<tm1Doe> PMID:9461194
- Npm1 (nucleophosmin 1): Npm1<tm1Hft>/Npm1<+> PMID:23226219
- Spi1 (Spi-1 proto-oncogene): Spi1<tm1Sing>/Spi1<tm1Sing> PMID:18354487; Spi1<tm1Rpd>/Spi1<tm1Rpd> PMID:17588474; Spi1<tm1.1Rpd>/Spi1<tm1.1Rpd> PMID:18354487; 1 more
- Raf1 (Raf1 proto-oncogene, serine/threonine kinase): Raf1<tm1.1Bgn>/Raf1<+> PMID:21339642
- Ang (angiogenin, ribonuclease, RNase A family, 5): Ang<tm1Dats>/Ang<tm1Dats> PMID:27518564
- Stat1 (signal transducer and activator of transcription 1): Stat1<tm1Rds>/Stat1<tm1Rds> PMID:14617019
- Mecom (MDS1 and EVI1 complex locus): Mecom<tm1Aspe>/Mecom<tm1Aspe> PMID:21666053
- Tnfrsf9 (tumor necrosis factor receptor superfamily, member 9): Tnfrsf9<tm1Byk>/Tnfrsf9<tm1Byk> PMID:12023342
- Hmgb3 (high mobility group box 3): Hmgb3<tm1Dmb>/Y PMID:15358624
- Flt3l (FMS-like tyrosine kinase 3 ligand): Flt3l<tm1Imx>/Flt3l<tm1Imx> PMID:10828034
- Ctsg (cathepsin G): Ctsg<tm3.1(PML/RARA)Ley>/Ctsg<+> PMID:20647568; Ctsg<tm2.1(PML/RARA)Ley>/Ctsg<+> PMID:20647568
- Sac3d1 (SAC3 domain containing 1): Sac3d1<tm1Hnaka>/Sac3d1<tm1Hnaka> PMID:18838617; Sac3d1<tm1Hnaka>/Sac3d1<+> PMID:18838617
- Il3ra (interleukin 3 receptor, alpha chain): Il3ra<m1>/Il3ra<m1> PMID:7727767
- Pklr (pyruvate kinase liver and red blood cell): Pklr<slc>/Pklr<slc> PMID:7492793
- Lrfn2 (leucine rich repeat and fibronectin type III domain containing 2): Lrfn2<Tg(CD2-Myb/en)5Kmw>/Lrfn2<+> PMID:17577922
- Cd34 (CD34 antigen): Cd34<tm1Lal>/Cd34<tm1Lal> PMID:8555469
- Osmr (oncostatin M receptor): Osmr<tm1Mtan>/Osmr<tm1Mtan> PMID:12855584
- Kmt2a (lysine (K)-specific methyltransferase 2A): Kmt2a<tm1Clgr>/Kmt2a<+> PMID:16981007
- Csf3r (colony stimulating factor 3 receptor): Csf3r<tm4(Epor)Link>/Csf3r<tm4(Epor)Link> PMID:10485650; Csf3r<tm3Link>/Csf3r<tm3Link> PMID:11239451
- Ly6a (lymphocyte antigen 6 family member A): Ly6a<tm1Pmf>/Ly6a<tm1Pmf> PMID:12393491; Ly6a<tm1Pmf>/Ly6a<tm1Pmf> PMID:12732718
- Tet2 (tet methylcytosine dioxygenase 2): Tet2<Gt(AN0709)Wtsi>/Tet2<Gt(AN0709)Wtsi> PMID:21723201; Tet2<tm1.1Mjxu>/Tet2<tm1.1Mjxu> PMID:21803851
- Il31ra (interleukin 31 receptor A): Il31ra<tm1Ngh>/Il31ra<tm1Ngh> PMID:17379091
- Oprm1 (opioid receptor, mu 1): Oprm1<tm1Lyu>/Oprm1<tm1Lyu> PMID:9126934
- Runx1 (runt related transcription factor 1): Runx1<tm1.1(RUNX1*)Homy>/Runx1<tm1.1(RUNX1*)Homy> PMID:20647008
- Ank1 (ankyrin 1, erythroid): Ank1<M1Wlst>/Ank1<M1Wlst> PMID:21193012
- Rbm15 (RNA binding motif protein 15): Rbm15<tm1.1(MAL)Dgg>/Rbm15<tm1.1(MAL)Dgg> PMID:19287095
- Vhl (von Hippel-Lindau tumor suppressor): Vhl<tm1Mcs>/Vhl<tm1Mcs> PMID:17992257
- Il2rb (interleukin 2 receptor, beta chain): Il2rb<tm1Mak>/Il2rb<tm1Mak> PMID:7770771
- Gata1 (GATA binding protein 1): Gata1<tm2Sho>/Gata1<tm2Sho> PMID:11342429; Gata1<tm2Sho>/Y PMID:11342429
- Hoxa9 (homeobox A9): Hoxa9<tm1Mrc>/Hoxa9<tm1Mrc> PMID:17761289
- Zfpm1 (zinc finger protein, multitype 1): Zfpm1<tm1.1Esv>/Zfpm1<tm1.1Esv> PMID:20010697
- Jak2 (Janus kinase 2): Jak2<tm1.1Jlvl>/Jak2<tm1.1Jlvl> PMID:20472827
- Etv6 (ets variant 6): Etv6<em3Knic>/Etv6<+> PMID:37522715
- Kras (Kras proto-oncogene, GTPase): Kras<tm4.1Bbd>/Kras<tm4.1Bbd> PMID:25359213
- Trp53 (transformation related protein 53): Trp53<tm1.2Awbr>/Trp53<tm1.2Awbr> PMID:21411755
- Cdh5 (cadherin 5): Cdh5<tm3(Cdh5/Ctnna1)Dvst>/Cdh5<tm3(Cdh5/Ctnna1)Dvst> PMID:24567373
- Tyk2 (tyrosine kinase 2): Tyk2<tm1Shmd>/Tyk2<tm1Shmd> PMID:14617019
- Ep400 (E1A binding protein p400): Ep400<tm1Fuku>/Ep400<tm1Fuku> PMID:17535249
- Ikzf1 (IKAROS family zinc finger 1): Ikzf1<tm1Kge>/Ikzf1<tm1Kge> PMID:7923373
- Il6st (interleukin 6 signal transducer): Il6st<tm1Ard>/Il6st<tm1Ard> PMID:12423677
- Cebpe (CCAAT/enhancer binding protein epsilon): Cebpe<tm1Kgx>/Cebpe<tm1Kgx> PMID:9371821
- Gfus (GDP-L-fucose synthase): Gfus<tm1Jbl>/Gfus<tm1Jbl> PMID:12186857
- Sos1 (SOS Ras/Rac guanine nucleotide exchange factor 1): Sos1<tm1.2Rak>/Sos1<+> PMID:21041952
- Lmo2 (LIM domain only 2): Lmo2<tm2(cre)Thr>/Lmo2<+> PMID:19966810
- Rbl1 (RB transcriptional corepressor like 1): Rbl1<tm1Mru>/Rbl1<tm1Mru> PMID:9819431
- Gimap5 (GTPase, IMAP family member 5): Gimap5<m1Btlr>/Gimap5<m1Btlr> PMID:20190135
- Cbfa2t3 (CBFA2/RUNX1 translocation partner 3): Cbfa2t3<tm1.1Swh>/Cbfa2t3<tm1.1Swh> PMID:18710942
- Flt3 (FMS-like tyrosine kinase 3): Flt3<tm1Dgg>/Flt3<tm1Dgg> PMID:17936561
- Crebbp (CREB binding protein): Crebbp<tm1Dli>/Crebbp<+> PMID:22198154

Further genes annotated to more specific terms (43):
- Adar (adenosine deaminase, RNA-specific)
- Arid3a (AT-rich interaction domain 3A)
- Atf4 (activating transcription factor 4)
- Brca2 (breast cancer 2, early onset)
- Bub1b (BUB1B, mitotic checkpoint serine/threonine kinase)
- Ccr2 (C-C motif chemokine receptor 2)
- Crbn (cereblon)
- Cxcl12 (C-X-C motif chemokine ligand 12)
- Ddrgk1 (DDRGK domain containing 1)
- Dhfr (dihydrofolate reductase)
- Dkc1 (dyskeratosis congenita 1, dyskerin)
- dm (diminutive)
- Ercc1 (excision repair cross-complementing rodent repair deficiency, complementation group 1)
- Fancc (Fanconi anemia, complementation group C)
- Gata2 (GATA binding protein 2)
- Hip1 (huntingtin interacting protein 1)
- Ifnb1 (interferon beta 1, fibroblast)
- Ifng (interferon gamma)
- Jam3 (junction adhesion molecule 3)
- Kat6a (K(lysine) acetyltransferase 6A)
- Kmt2e (lysine (K)-specific methyltransferase 2E)
- Lif (leukemia inhibitory factor)
- Meis1 (Meis homeobox 1)
- Mirc11
- Mpl (Mpl proto-oncogene, thrombopoietin receptor)
- Msi2 (musashi RNA-binding protein 2)
- Myb (Myb proto-oncogene, transcription factor)
- Myc (Myc proto-oncogene, bHLH transcription factor)
- Pbx1 (pre B cell leukemia homeobox 1)
- Pclaf (PCNA clamp associated factor)
- Pdia6 (protein disulfide isomerase associated 6)
- Rapgef2 (Rap guanine nucleotide exchange factor (GEF) 2)
- Rassf2 (Ras association (RalGDS/AF-6) domain family member 2)
- Rps27l (ribosomal protein S27-like)
- Slc20a1 (solute carrier family 20, member 1)
- Slx4 (SLX4 structure-specific endonuclease subunit)
- Sod1 (superoxide dismutase 1, soluble)
- Tal1 (T cell acute lymphocytic leukemia 1)
- Tcim (transcriptional and immune response regulator)
- Tle4 (transducin-like enhancer of split 4)
- Tmigd3 (transmembrane and immunoglobulin domain containing 3)
- Zfand2b (zinc finger, AN1 type domain 2B)
- Zfp639 (zinc finger protein 639)

Phenotype: abnormal common myeloid progenitor cell morphology
any structural anomaly of the hematopoietic stem cells that are capable of forming any of the myeloid lineage cells (erythrocytes, granulocytes, thrombocytes, monocytes, and mast cells) but not cells of the lymphoid lineage
Identifier: MP:0006410
Synonyms: abnormal CMPs; myeloid stem cell abnormalities
Parent terms: is a abnormal definitive hematopoiesis; is a abnormal bone marrow cell morphology/development; is a abnormal hematopoietic precursor cell morphology
Child terms with annotated genes: decreased common myeloid progenitor cell number (47); increased common myeloid progenitor cell number (5)
